Organism: Homo sapiens
Source: Enrichr library lncHUB lncRNA Co-Expression
Set type: genes whose expression correlates most with the named gene across public RNA-seq samples
Resource: https://amp.pharm.mssm.edu/lnchub/

Genes (100):
- ALG3 (ALG3 alpha-1,3- mannosyltransferase)
- ANKRD13C-DT (ANKRD13C divergent transcript)
- ASF1B (anti-silencing function 1B histone chaperone)
- ATP5MJ (ATP synthase membrane subunit j)
- BOLA1 (bolA family member 1)
- BOLA3 (bolA family member 3)
- C16orf95 (chromosome 16 open reading frame 95)
- CDC20 (cell division cycle 20)
- CDC25C (cell division cycle 25C)
- CDKN2A (cyclin dependent kinase inhibitor 2A)
- CDKN3 (cyclin dependent kinase inhibitor 3)
- CENPA (centromere protein A)
- CHAF1B (chromatin assembly factor 1 subunit B)
- CKS1B (CDC28 protein kinase regulatory subunit 1B)
- CKS2 (CDC28 protein kinase regulatory subunit 2)
- COMMD4 (COMM domain containing 4)
- DDT (D-dopachrome tautomerase)
- DDTL (D-dopachrome tautomerase like)
- DSN1 (DSN1 component of MIS12 kinetochore complex)
- DTYMK (deoxythymidylate kinase)
- E2F1 (E2F transcription factor 1)
- EEFSEC (eukaryotic elongation factor, selenocysteine-tRNA specific)
- ERG28 (ergosterol biosynthesis 28 homolog)
- F8A1 (coagulation factor VIII associated 1)
- F8A2 (coagulation factor VIII associated 2)
- F8A3 (coagulation factor VIII associated 3)
- FEN1 (flap structure-specific endonuclease 1)
- FH (fumarate hydratase)
- FUOM (fucose mutarotase)
- GALK1 (galactokinase 1)
- GLRX5 (glutaredoxin 5)
- GRK6 (G protein-coupled receptor kinase 6)
- H2AZ1 (H2A.Z variant histone 1)
- HAX1 (HCLS1 associated protein X-1)
- HINT2 (histidine triad nucleotide binding protein 2)
- HSD17B10 (hydroxysteroid 17-beta dehydrogenase 10)
- HYAL3 (hyaluronidase 3)
- HYLS1 (HYLS1 centriolar and ciliogenesis associated)
- IFI27L1 (interferon alpha inducible protein 27 like 1)
- IFT25 (intraflagellar transport 25)
- KIF4A (kinesin family member 4A)
- LAGE3 (L antigen family member 3)
- LRR1 (leucine rich repeat protein 1)
- MIX23 (mitochondrial matrix import factor 23)
- MRPL11 (mitochondrial ribosomal protein L11)
- MRPL24 (mitochondrial ribosomal protein L24)
- MRPL37 (mitochondrial ribosomal protein L37)
- MRPL58 (mitochondrial ribosomal protein L58)
- MRPS11 (mitochondrial ribosomal protein S11)
- MRPS15 (mitochondrial ribosomal protein S15)
- MRPS22 (mitochondrial ribosomal protein S22)
- MTHFD1 (methylenetetrahydrofolate dehydrogenase, cyclohydrolase and formyltetrahydrofolate synthetase 1)
- MTX1 (metaxin 1)
- NAXE (NAD(P)HX epimerase)
- NRM (nurim)
- NT5M (5',3'-nucleotidase, mitochondrial)
- PARP2 (poly(ADP-ribose) polymerase 2)
- PGP (phosphoglycolate phosphatase)
- POC1A (POC1 centriolar protein A)
- POLA2 (DNA polymerase alpha 2, accessory subunit)
- POLD2 (DNA polymerase delta 2, accessory subunit)
- POLE2 (DNA polymerase epsilon 2, accessory subunit)
- POLE4 (DNA polymerase epsilon 4, accessory subunit)
- POP7 (POP7 ribonuclease P/MRP subunit)
- PRADC1 (protease associated domain containing 1)
- PSMB2 (proteasome 20S subunit beta 2)
- PSMC3IP (PSMC3 interacting protein)
- PTTG1 (PTTG1 regulator of sister chromatid separation, securin)
- PXMP2 (peroxisomal membrane protein 2)
- RDM1 (RAD52 motif containing 1)
- RFC2 (replication factor C subunit 2)
- RFC4 (replication factor C subunit 4)
- RMI2 (RecQ mediated genome instability 2)
- RNASEH2A (ribonuclease H2 subunit A)
- RPA3 (replication protein A3)
- RPL26L1 (ribosomal protein L26 like 1)
- RPL39L (ribosomal protein L39 like)
- SAC3D1 (SAC3 domain containing 1)
- SIGMAR1 (sigma receptor chaperone 1)
- SIVA1 (SIVA1 apoptosis inducing factor)
- SMIM12 (small integral membrane protein 12)
- SPC24 (SPC24 component of NDC80 kinetochore complex)
- SUV39H1 (SUV39H1 histone lysine methyltransferase)
- SYCE2 (synaptonemal complex central element protein 2)
- TACO1 (translational activator of cytochrome c oxidase I)
- TCF19 (transcription factor 19)
- TEDC2 (tubulin epsilon and delta complex 2)
- TEX30 (testis expressed 30)
- TIMM8A (translocase of inner mitochondrial membrane 8A)
- TK1 (thymidine kinase 1)
- TMEM14A (transmembrane protein 14A)
- TMEM187 (transmembrane protein 187)
- TUBG1 (tubulin gamma 1)
- UBE2T (ubiquitin conjugating enzyme E2 T)
- VRK1 (VRK serine/threonine kinase 1)
- WDR53 (WD repeat domain 53)
- WDR76 (WD repeat domain 76)
- YIF1A (Yip1 interacting factor homolog A, membrane trafficking protein)
- ZNF367 (zinc finger protein 367)
- ZWINT (ZW10 interacting kinetochore protein)

Gene set: LINC02321
